DNA recombination
Rattus norvegicus, Gene Ontology annotations

Any process in which a new genotype is formed by reassortment of genes resulting in gene combinations different from those that were present in the parents. In eukaryotes genetic recombination can occur by chromosome assortment, intrachromosomal recombination, or nonreciprocal interchromosomal recombination. Interchromosomal recombination occurs by crossing over. In bacteria it may occur by genetic transformation, conjugation, transduction, or F-duction.

Identifier: GO:0006310
Parent terms: is a DNA metabolic process
Child terms with annotated genes: recombinational repair (131); DNA strand displacement (1); mitotic recombination (21); DNA transposition (1); somatic cell DNA recombination (44); homologous recombination (63); DNA strand invasion (5); resolution of DNA recombination intermediates (8)
Aspect: biological process
Evidence codes: IBA biological aspect of ancestor; IDA direct assay; IEA electronic annotation; ISO sequence orthology; ISS sequence or structural similarity

Genes annotated directly (13):
- Top3a (DNA topoisomerase III alpha): involved in, IBA
- Supv3l1 (Suv3 like RNA helicase): involved in, ISS; IEA; ISO
- Dclre1c (DNA cross-link repair 1C): acts upstream of or within, ISO
- Rad51c (RAD51 paralog C): involved in, IEA; ISO
- Rad50 (RAD50 double strand break repair protein): involved in, ISS; ISO
- Rad51 (RAD51 recombinase): involved in, ISO
- Top3b (DNA topoisomerase III beta): involved in, IBA
- Fen1 (flap structure-specific endonuclease 1): involved in, IBA
- Rad51ap1 (RAD51 associated protein 1): acts upstream of or within, ISO
- Rad52 (RAD52 DNA repair protein): involved in, IEA; ISO
- Ercc1 (ERCC excision repair 1, endonuclease non-catalytic subunit): acts upstream of or within, ISO | involved in, IEA
- Exo1 (exonuclease 1): involved in, IBA; IEA; ISO
- Brca2 (BRCA2, DNA repair associated): involved in, IDA PMID:12228710; IEA

Genes annotated directly: involved in, IEA (22):
Blm Exd2 Iho1 Lig1 Lig3 Lig4 Mei4 Mus81 Nsmce4a Pif1 Rag2 Recql Recql5 Rpa1 Rpa2 Rpa3 Rpa3l1 Rtel1 Slx1b Wrn Xrcc4 Xrcc5

Further genes annotated to more specific terms (195):
Spo11, H2ac18, H2ac25, Mcm8, Samhd1, Rad21l1, Atm, Fancd2, Xrcc2, Aicda, Epc1, Zcwpw1, Swsap1, Foxp1, Wdr48, Ercc5, H2ac1, Smc5, Mcmdc2, Rnf138, H2aj, Ap5s1, Psmd14, Poll, Ankrd31,
Top6bl, Rfwd3, Dcaf1, Tcf7, Ube2b, Mnd1, Mcm4, Dmc1, Rad54b, Top2b, Swap70, Terb2, Trip13, Prkdc, Nabp2, Fancm, Ccr6, Lef1, Smc2, Helq, Zfyve26, H2ac10, Mcm3, Chd4, Smc4,
H2ac20, Terb1, Rhno1, C14h1orf146, Cyren, Six6os1, Hdac10, Pcyt1a, Cenpx, Sfr1, Mcm9, H2ac23, Prdm9, Brme1, Nbn, Rad54l, Zmynd8, Msh3, Cd40lg, Kash5, H2ac21, Rnf212b, Tcf3, Hist1h2ai, Ints3,
Rnf8, Zgrf1, Polb, Hist1h2ah, Ccnb1ip1, Tep1, Rnf138l1, Yy1, Chtf18, Mre11, Hspd1, Bcl11b, Spidr, Fan1, Aste1, Tonsl, Ercc4, Brip1, Inip, Sycp1, Ino80, Slx4, Psmc3ip, Mbtd1, Cep63,
Sanbr, Exosc6, Nucks1, Morc2b, Firrm, Syce3, Swi5, Eme1, Xrcc6, Fancb, Tex19.1, Rnf212, Ap5z1, Pms2, LOC120093168, Exosc3, Morf4l1, Rev3l, Nsmce2, Mlh1, Aunip, Batf, Rag1, Rmi1, Top2a,
Nhej1, LOC100910554, Rnf169, Hsf2bp, Pogz, Majin, Hist1h2af, Hist2h2aa2, Rmi2, Ung, Haus3, Brca1, Palb2, Sycp3, Ncaph, hist1h2ail2, Kdm4d, Eme2, Uchl3, Msh5, Ubr2, Nfkbiz, Brd9, Hmgb1, Poln,
Htatsf1, Shoc1, Pgbd5, Xrcc1, Hells, Fignl1, Sem1, Cdc7, H2ac12, Hist1h2an, Endod1, Hus1, Kat5, H2ax, Rad51b, Xrcc3, Mms22l, Msh2, Gins4, H2ac4, Meiob, Sfpq, Gen1, Ankle1, Ercc4l1,
Rad51d, Rbbp8, Hrob, Msh4, Hist1h2al1, Topbp1, Tex11, Nabp1, Ppp4c, Ube2n, Hist1h2ac, Mcm2, Nsmce1, Rnf168, Msh6, Hfm1, Gins2, Smc6, Zswim7, Rec8
